Organism: Dictyostelium discoideum
Source: Gene Ontology annotations
Aspect: molecular function
Evidence codes: IEA electronic annotation; ISS sequence or structural similarity

Genes annotated directly (2):
- malA (NADP malic enzyme): enables, IEA
- fahd1 (Fumarylacetoacetate hydrolase domain-containing protein): enables, IEA; ISS

GO term: oxaloacetate decarboxylase activity
Catalysis of the reaction: H+ + oxaloacetate = CO2 + pyruvate.
Identifier: GO:0008948
Synonyms: oxalacetic acid decarboxylase activity; oxaloacetate carboxy-lyase (pyruvate-forming)
Parent terms: is a carboxy-lyase activity
